Organism: Rattus norvegicus
Source: Gene Ontology annotations
Aspect: molecular function
Evidence codes: IBA biological aspect of ancestor; IDA direct assay; IEA electronic annotation; ISO sequence orthology; ISS sequence or structural similarity

Genes annotated directly (2):
- Vars1 (valyl-tRNA synthetase 1): enables, IDA PMID:8428657; IEA; IBA; ISO
- Vars2 (valyl-tRNA synthetase 2, mitochondrial): enables, IEA; ISS; IBA; ISO

GO term: valine-tRNA ligase activity
Catalysis of the reaction: L-valine + ATP + tRNA(Val) = L-valyl-tRNA(Val) + AMP + diphosphate + 2 H+.
Identifier: GO:0004832
Synonyms: valyl-tRNA synthetase activity
Parent terms: is a aminoacyl-tRNA ligase activity
